axial spondylometaphyseal dysplasia
Homo sapiens, Rat Genome Database disease ontology annotations

A spondylometaphyseal dysplasia characterized by postnatal growth failure, metaphyseal changes of truncal-juxtatruncal bones, and retinal abnormalities that has material basis in homozygous or compound heterozygous mutation in the CFAP410 gene on chromosome 21q22.3.

Identifier: DOID:0112299
Synonyms: SMDAX; SMD, axial; spondylometaphyseal dysplasia, axial
Parent terms: is a autosomal recessive disease; is a spondylometaphyseal dysplasia
Evidence codes: IAGP association of genotype and phenotype

Genes annotated directly (1):
- CFAP410 (cilia and flagella associated protein 410): IAGP from ClinVar; IAGP from OMIM; IAGP from ClinVar PMID:23105016; 1 more
